Organism: Nakaseomyces glabratus CBS 138
Source: Gene Ontology annotations
Aspect: biological process
Evidence codes: IEA electronic annotation

Genes annotated directly (2):
- CAGL0G03773g: acts upstream of or within, IEA
- CAGL0K05203g: acts upstream of or within, IEA

GO term: endoplasmic reticulum tubular network membrane organization
A process that is carried out at the cellular level which results in the assembly, arrangement of constituent parts, or disassembly of the endoplasmic reticulum (ER) tubular network membrane.
Identifier: GO:1990809
Parent terms: is a endoplasmic reticulum tubular network organization; is a endoplasmic reticulum membrane organization
